Organism: Dictyostelium discoideum
Source: Gene Ontology annotations
Aspect: cellular component
Evidence codes: ISS sequence or structural similarity

Genes annotated directly (2):
- dph1 (diphthamide biosynthesis protein 1): part of, ISS
- dph2 (diphthamide biosynthesis protein 2): part of, ISS

GO term: 2-(3-amino-3-carboxypropyl)histidine synthase complex
A protein complex capable of catalysing the transfer of the 3-amino-3-carboxypropyl group from S-adenosyl-L-methionine (SAM) to the histidine residue of translation elongation factor 2 (EF2), which is the first step in the biosynthesis of diphthamide. The complex is a Dph2 homodimer in archaea and a Dph1-Dph2 heterodimer in eukaryotes.
Identifier: GO:0120513
Synonyms: Dph1-Dph2 complex
Parent terms: is a transferase complex
